BARHL2 (Homo sapiens): relations recorded in MSigDB transcription factor motif sets

BARHL2 has its expression controlled by AR; CUX1; FOXO4; HNF1A; HNF4A; JUN; KLF12; LEF1; MAFG; MSX1; NFE2L1; NR3C1; PDX1; POU2F1; POU3F2; PRRX2; RFX1; SRY; TAL1; TCF3; VDR; VSX1.